Transcription factor: FLI1 (Fli-1 proto-oncogene, ETS transcription factor)
Species: Homo sapiens
Database: ChEA3 tissue library, lymphatic
Content: genes co-expressed with the factor in samples of this tissue

Co-expressed genes (300):
GIPC2, RPL6P27, KIF17, TSPAN18, GS1-184P14.2, RP11-3J10.7, ADGRL4, LAMP3, HHIP, AC009065.1, COX6A1P2, RP11-386I14.2, FTH1P15, RPSAP73, RHOT1P3, RP13-444K19.1, RPL13AP5, RP11-403B2.10, ATP6V1G3, SNRPEP4, BCAR1P2, RP11-212D19.4, SUMO1P4, HMGA1P1, DNAJB4,
PSMD12P1, HSP90AB2P, RP3-399J4.2, ITGA6, NAP1L1P1, BMP4, MRPL50P2, RP11-101E5.7, CHCHD4P4, GABBR2, FDX1P1, CKS1BP3, RPL36AP55, RPS26P6, SLC24A1, ERG, TGFBR2, RPL37P6, RP11-174O3.1, HOXA4, LL0XNC01-221F2.2, RP1-317E23.6, NID1, RP11-137J7.3, RP11-1012A1.7,
PURG, CLDN11, TBX1, NTN4, RP11-466H18.1, MYCT1, CACNG6, FABP5P7, MARCKS, MANSC1, SORBS2, INKA2, MFRP, EXOC6, ASAP1, CDH5, HOXD10, QKI, GNAI2, CTD-2135J3.4, RP11-548K12.10, STATH, SLC30A3, CRIM1, PRCP,
ABBA01000934.1, HSPE1P3, NR2F2, CLDN24, COX20P1, ZNF521, AC104843.3, FLRT2, TMEM88, PLBD2, EDN1, NRARP, ARHGAP42P3, FBXL7, RP11-395L14.13, TM4SF18, OTOF, NYAP1, HMGN2P15, AWAT2, NTAN1, HOXB8, NHSL2, EFEMP1, RPS24P13,
RP1-273G13.1, TUBB2BP1, GARIN2, PRRG1, CARD6, RHOJ, RPL36AP15, MAP7D3, AC111155.1, FABP5P10, OR7E39P, CTD-2666L21.3, ABI3BP, WSB1, PCDHGA11, CAV2, HOXA2, NUDT4, RP11-445P17.5, FAM171A1, HMGB1P18, RWDD4P2, RP11-510M2.7, YPEL2, RP11-564C24.1,
HMGB1P4, BCAR1P1, RP11-805F19.4, PCDHGB7, ANP32AP1, NDRG4, HSP90B3P, CAVIN2, TSPY5P, EHD2, RP11-598P20.5, PARP1P1, SNRPFP1, PLD1, PPP2R5E, KCTD12, RP4-576H24.4, ROBO4, ECSCR, ZSWIM5, PCNPP3, EIF3FP1, LRCH2, FGD5, PECAM1,
CASP10, PTPRE, SNCB, RP11-760D2.7, HTR1B, NOVA2, RPS24P6, DIPK2B, RP11-889L3.4, C1GALT1P2, IGF2BP2, CACNG7, RP5-961K14.1, CEACAM1, GYPC, C1orf115, ZC3H7B, MRC1, RPL36AP39, FEZ2, CPNE2, CDH13, LDB2, S1PR1, EIF2AP4,
MT-ND5, CD99, MT-ND6, SETP7, RP11-386G11.11, ANGPT2, RP13-122B23.9, GIMAP8, HMGN2P6, CDK2AP2P2, AC108463.2, DMTN, ZDHHC14, ITM2B, NFE2L3, PDCD6IP, L3MBTL3, SETP12, CLEC1A, TULP3, MTMR10, RHOQP3, RP11-752P2.2, PROX1, HOXD1,
MFAP2, MYZAP, CTD-2269E23.2, RP11-748H22.1, AC010132.11, MSANTD3-TMEFF1, GP1BB, AP1S2, SCNN1B, HCRTR1, CTD-2515C13.1, HOXD9, RPS26P2, RP3-507I15.1, VDAC1P3, PALM2AKAP2, RAI14, RIPOR1, TSPAN12, AC005251.3, SHE, RP11-322E11.6, EPAS1, TXNDC5, HOXD11,
SSX2B, ENKUR, OR1L8, RP11-681N23.1, SEMA3D, TMX2P1, WSCD1, ELAPOR2, ARRB1, CAV1, NANOS3, RPL36AP53, C8orf48, SPNS2, BMX, PCDHGA9, OR2V1, SMAGP, NLGN4Y, ADAMTS18, HHEX, NRG3, RPS6KA2, SLX9P1, CBX1P1,
SGIP1, CYCSP39, SCN5A, PLSCR4, VN1R110P, GKN2, KLHL4, ARHGAP26, RP11-51F16.8, PARVB, RPL23AP59, FRMD4A, KLHL3, TIPE1, MSANTD3, AK5, RP11-592N21.1, RPEL1, USP25, UBE2SP1, TTYH3, WWTR1, SMCO3, HERC2P7, ROCK2,
RP11-325K19.3, SKIDA1, SETP22, EEF1A1P34, ST6GALNAC3, GNG12, RP1-273G13.2, VSTM1, RPS26P15, AC002486.3, ICAM2, ARHGAP31, ACER3, FRG1CP, ANXA2P3, SLC2A7, RHOQP2, KIF1C, AC113404.1, LRRTM2, BTBD10, RAPH1, TXNP5, ADRB1, COL4A1
